# Fentanyl

Organism: Homo sapiens
Source: Harmonizome dataset CTD Gene-Chemical Interactions
Set type: chemical
Association: gene-chemical associations by manual literature curation
Measurement: association by literature curation

The carboxamide resulting from the formal condensation of the aryl amino group of N-phenyl-1-(2-phenylethyl)piperidin-4-amine with propanoic acid. (Chemical Entities of Biological Interest Ontology, CHEBI_119915)

Genes (11):
- CYP3A4 (cytochrome P450 family 3 subfamily A member 4)
- FOS (Fos proto-oncogene, AP-1 transcription factor subunit)
- GAST (gastrin)
- MAPK1 (mitogen-activated protein kinase 1)
- MAPK3 (mitogen-activated protein kinase 3)
- NFKBIA (NFKB inhibitor alpha)
- OPRM1 (opioid receptor mu 1)
- PDYN (prodynorphin)
- PLD2 (phospholipase D2)
- POMC (proopiomelanocortin)
- REN (renin)

Link: http://ctdbase.org/detail.go?type=chem&acc=D005283
